Organism: Homo sapiens
Source: Enrichr library ARCHS4 Kinases Coexp
Set type: genes whose expression correlates most with the named gene across public RNA-seq samples
Resource: http://amp.pharm.mssm.edu/archs4

Genes (299):
FARP1, DZIP1, SIPA1L1, QSER1, DIP2C, GPC6, LRRN1, SCN3A, NES, ZNF532, DCHS1, TBL1XR1, C14orf132, ZFPM2, FGB, ITSN1, INA, STOX2, PRXL2A, MYEF2, EPHB2, FMNL2, DACH1, TNKS, NUDT3,
RP5-1115A15.2, CACNG4, PTPRS, CRACD, NCKAP1, FNBP1L, RALGPS1, DSC2, KLF7, HEPH, CECR2, TENM4, GOLM1, DYNC1I2, RP3-403A15.5, SALL2, KIF1B, CHL1, TTC3, MPDZ, LIN7A, LGR4, CTNND1, RBFOX2, MAGI3,
ZCCHC14, B4GALNT4, RP11-697E2.9, BEX3, SDC3, SMAD2, SIPA1L2, KDM5B, YES1, AFDN, SEMA6A, ELAVL4, PCDHGB6, KIDINS220, ADGRL2, TGFB3, NLGN4X, DCX, DST, IL17RD, ATP9A, UBE3A, WASL, TRIM2, RPS3AP40,
ARNT2, ZNF608, TUBB2B, FRS2, PFN2, WSCD1, POU3F2, CTBP2, RP11-316E14.2, JAKMIP2, PON2, CCDC88A, SEPTIN3, ADAMTS3, MARCKSL1, KIAA1549, TCAF1, PGM2L1, ELAVL3, RFX3, SMARCA1, CTC-412M14.5, GSK3B, LRIG1, CNTNAP2,
TSC22D2, TENM3, MAGED4B, CACYBPP1, ENAH, DPYSL5, CBX5, DYNC1H1, RP1-179N16.3, TUBA1A, DLG5, SYAP1, SLC22A23, BASP1, NSG2, PJA2, PGAP1, APP, RUFY3, RP11-119D9.4, EXOC6B, ITGB8, FAT1, PTBP2, CLCN3,
GLDC, TUB, IGSF3, KIF21A, PTPRZ1, EFR3B, QKI, NCAN, ZNF704, GRIK2, MEX3D, SGCB, ADNP, BCL9, CCDC184, ARHGEF12, TMEM98, SETBP1, CTNND2, RND2, SLC26A9, PITX2, ROBO1, ANKRD50, MAGI1,
PAFAH1B1, PPP2CB, KIF5C, DCLK1, NOVA1, SEZ6L2, RAP2A, SPDYE22P, SETD5, AC073415.2, MAP2, DAB1, WNK3, PLEKHA8, MAP4K4, BPIFB9P, HACD3, CHD7, ANKRD20A18P, INAVA, AK4, ANOS1, GRIA1, NHSL1, RTN4,
LARGE1, NCAM1, SHROOM3, SLITRK3, RP11-768G7.1, TMEM178B, SPHKAP, GRIP1, MAP1B, RP11-106D4.3, PBX1, SBK1, ABI2, NRXN1, WDFY3, TM9SF3, LHX5, MAPT, TRIM67, DPYSL3, CAMSAP2, RCOR2, PTPRG, CRMP1, HECTD1,
GABRB3, ROBO2, FGFR2, IDH1, ARHGAP32, FZD3, ZBTB39, SHC3, SLC16A2, CDH2, SPAG9, BMPR2, YWHAZ, NYAP1, RPL7AP60, DYNC1LI2, HMGCS1, SEZ6L, NLGN2, MIB1, GRIA3, LRP6, RP3-399J4.4, UNC93A, NEO1,
RSF1, RP11-851M3.1, NAV1, EIF4EBP2, MAP6, ADGRA3, RP11-30B1.1, DSG2, PEG10, PAK3, RGS8, EFNB2, NMNAT2, DPYSL2, LRRC7, ANK2, SOX9, AUTS2, ARHGAP21, YWHAE, CACNG7, DNAH10OS, SEMA6D, TMEFF1, ZNF462,
PTPRK, AMER2, PLPPR5, ZNF91, DDR1, LRRC55, SOX4, DCLK2, TAOK1, CSRNP3, ACVR2B, FAT3, AKAP9, TJP1, LIFR, TP53BP1, NREP, SLC44A5, FAT4, DPYSL4, ADGRL3, SCD5, TNIK, NPAS3, USP22,
ZDBF2, TOR1AIP2, MYO6, SYT11, NINL, GTF2IRD1, PTPN13, SELENOI, GPHN, PCDH10, NALF1, PANK3, APC2, MAP3K9, GUCY2C, EIF4G3, AGAP1, MYH10, PTN, NHS, SLIT1, PTPRD, VANGL2, RGMA

Set: CASK human kinase ARCHS4 coexpression
